nuclear-transcribed mRNA catabolic process, deadenylation-dependent decay (GO:0000288)
Drosophila melanogaster, FlyEnrichr library GO Biological Process 2018

Set type: genes annotated to a Gene Ontology biological process

Genes (20):
Rrp42, PAN2, Rrp40, PAN3, Not1, Pop2, Rrp4, Rrp45, smg, DCP2, DCP1, twin, cu, LSm1, pum, Not3, Polr2D, Pabp2, Dcps, Patr-1
